bis(5'-nucleosyl)-tetraphosphatase activity
Sus scrofa, Gene Ontology annotations

Catalysis of the hydrolysis of P(1),P(4)-bis(5'-nucleosyl)tetraphosphate into two nucleotides.

Identifier: GO:0008796
Parent terms: is a pyrophosphatase activity
Child terms with annotated genes: bis(5'-nucleosyl)-tetraphosphatase (asymmetrical) activity (3)
Aspect: molecular function
Evidence codes: IEA electronic annotation

Genes annotated directly (1):
- NUDT2 (nudix hydrolase 2): enables, IEA

Further genes annotated to more specific terms (2):
- ENPP3 (ectonucleotide pyrophosphatase/phosphodiesterase 3)
- GARS1 (glycyl-tRNA synthetase 1)
